# mmu-miR-1911-3p

Organism: Mus musculus
Source: DIANA-TarBase v9

Targets supported by HITS-CLIP (4):
Kif21b, Smc2, Npepps, Dhx15
